5'-tyrosyl-DNA phosphodiesterase activity
Bos taurus, Gene Ontology annotations

Catalysis of the hydrolysis of 5'-phosphotyrosyl groups formed as covalent intermediates (in DNA backbone breakage) between DNA topoisomerase II and DNA.

Identifier: GO:0070260
Parent terms: is a tyrosyl-DNA phosphodiesterase activity
Aspect: molecular function
Evidence codes: IBA biological aspect of ancestor; IEA electronic annotation; ISS sequence or structural similarity

Genes annotated directly (1):
- TDP2 (tyrosyl-DNA phosphodiesterase 2): enables, ISS; IBA; IEA
